Relations of Homo sapiens ASB7 in MSigDB transcription factor motif sets, through Pathway Commons

ASB7 has its expression controlled by CBFA2T2; CBFA2T3; EGR4; FOXF2; FOXO1; FOXO4; FOXQ1; HNF4A; MAZ; MEF2A; MYB; PAX4; PCBP1; PPARA; PRRX2; RFX1; RUNX1; SP1; SP3; SPI1; TEF; VDR; ZIC1.